Organism: Mus musculus
Source: Mouse Genome Informatics, Mammalian Phenotype annotations of single-gene genotypes

Genes whose perturbation gives this phenotype (6):
- Ddx19b (DEAD box helicase 19b): Ddx19b<em1Chaw>/Ddx19b<+> PMID:30699353
- Dhx58 (DExH-box helicase 58): Dhx58<tm1Gnb>/Dhx58<tm1Gnb> PMID:17475874
- Rnf122 (ring finger protein 122): Rnf122<em1Caox>/Rnf122<em1Caox> PMID:27506794
- Tank (TRAF family member-associated Nf-kappa B activator): Tank<tm1Aki>/Tank<tm1Aki> PMID:19668221
- Trim29 (tripartite motif-containing 29): Trim29<tm1a(EUCOMM)Wtsi>/Trim29<tm1a(EUCOMM)Wtsi> PMID:38664417
- Unc93b1 (unc-93 homolog B1, TLR signaling regulator): Unc93b1<tm1.1Kmiy>/Unc93b1<tm1.1Kmiy> PMID:21683627

Phenotype: increased interferon-alpha secretion
increase in the production or release of one of the type I interferons produced by peripheral blood leukocytes or lymphoblastoid cells that has antiviral activity and activates natural killer cells and B cells
Identifier: MP:0008562
Synonyms: increased alpha-IFN secretion; increased alpha-Interferon secretion; increased IFN-alpha secretion
Parent terms: is a abnormal interferon-alpha secretion; is a increased interferon type I secretion
